Organism: Homo sapiens
Source: Enrichr library Orphanet Augmented 2021
Set type: genes associated with a disease
Resource: http://www.orphadata.org/

Genes (101):
- ABCG4 (ATP binding cassette subfamily G member 4)
- ACTL6B (actin like 6B)
- ADAM11 (ADAM metallopeptidase domain 11)
- ADGRA1 (adhesion G protein-coupled receptor A1)
- ADGRB2 (adhesion G protein-coupled receptor B2)
- APLP1 (amyloid beta precursor like protein 1)
- ASIC2 (acid sensing ion channel subunit 2)
- ATP1A3 (ATPase Na+/K+ transporting subunit alpha 3)
- ATP2B3 (ATPase plasma membrane Ca2+ transporting 3)
- BRSK1 (BR serine/threonine kinase 1)
- BRSK2 (BR serine/threonine kinase 2)
- BSN (bassoon presynaptic cytomatrix protein)
- C2CD4C (C2 calcium dependent domain containing 4C)
- CACNA1B (calcium voltage-gated channel subunit alpha1 B)
- CACNG7 (calcium voltage-gated channel auxiliary subunit gamma 7)
- CALY (calcyon neuron specific vesicular protein)
- CAMKV (CaM kinase like vesicle associated)
- CASKIN1 (CASK interacting protein 1)
- CCDC177 (coiled-coil domain containing 177)
- CCDC92B (coiled-coil domain containing 92B)
- CCKBR (cholecystokinin B receptor)
- CDH22 (cadherin 22)
- CDK5R2 (cyclin dependent kinase 5 regulatory subunit 2)
- CELF3 (CUGBP Elav-like family member 3)
- CELF5 (CUGBP Elav-like family member 5)
- CHD5 (chromodomain helicase DNA binding protein 5)
- CHRNA4 (cholinergic receptor nicotinic alpha 4 subunit)
- CLVS2 (clavesin 2)
- CNIH2 (cornichon family AMPA receptor auxiliary protein 2)
- CPLX2 (complexin 2)
- CRHR1 (corticotropin releasing hormone receptor 1)
- DISP3 (dispatched RND transporter family member 3)
- DLGAP3 (DLG associated protein 3)
- FAM163B (family with sequence similarity 163 member B)
- GABRA5 (gamma-aminobutyric acid type A receptor subunit alpha5)
- GABRD (gamma-aminobutyric acid type A receptor subunit delta)
- GABRG2 (gamma-aminobutyric acid type A receptor subunit gamma2)
- GNG3 (G protein subunit gamma 3)
- GRIK5 (glutamate ionotropic receptor kainate type subunit 5)
- GRIN1 (glutamate ionotropic receptor NMDA type subunit 1)
- HAPLN2 (hyaluronan and proteoglycan link protein 2)
- HCN4 (hyperpolarization activated cyclic nucleotide gated potassium channel 4)
- HPCA (hippocalcin)
- HRH3 (histamine receptor H3)
- HTR1A (5-hydroxytryptamine receptor 1A)
- JPH3 (junctophilin 3)
- KCNC1 (potassium voltage-gated channel subfamily C member 1)
- KCNF1 (potassium voltage-gated channel modifier subfamily F member 1)
- KCNJ4 (potassium inwardly rectifying channel subfamily J member 4)
- KCNN1 (potassium calcium-activated channel subfamily N member 1)
- KCNQ2 (potassium voltage-gated channel subfamily Q member 2)
- KIF1A (kinesin family member 1A)
- KIF5A (kinesin family member 5A)
- KNDC1 (kinase non-catalytic C-lobe domain containing 1)
- LHFPL4 (LHFPL tetraspan subfamily member 4)
- LINGO1 (leucine rich repeat and Ig domain containing 1)
- LMTK3 (lemur tail kinase 3)
- LRRC4B (leucine rich repeat containing 4B)
- MAPK8IP2 (mitogen-activated protein kinase 8 interacting protein 2)
- MAST1 (microtubule associated serine/threonine kinase 1)
- MGAT5B (alpha-1,6-mannosylglycoprotein 6-beta-N-acetylglucosaminyltransferase B)
- MMD2 (monocyte to macrophage differentiation associated 2)
- NCAN (neurocan)
- NYAP1 (neuronal tyrosine phosphorylated phosphoinositide-3-kinase adaptor 1)
- PABPC1L2B (poly(A) binding protein cytoplasmic 1 like 2B)
- PCDH8 (protocadherin 8)
- PIANP (PILR alpha associated neural protein)
- PRKCG (protein kinase C gamma)
- PRR36 (proline rich 36)
- PSD2 (pleckstrin and Sec7 domain containing 2)
- PTPN5 (protein tyrosine phosphatase non-receptor type 5)
- RIMS4 (regulating synaptic membrane exocytosis 4)
- SCRT1 (scratch family transcriptional repressor 1)
- SEPTIN3 (septin 3)
- SHISA7 (shisa family member 7)
- SLC12A5 (solute carrier family 12 member 5)
- SLC32A1 (solute carrier family 32 member 1)
- SLC8A2 (solute carrier family 8 member A2)
- SLITRK1 (SLIT and NTRK like family member 1)
- SNAP91 (synaptosome associated protein 91)
- SNCB (synuclein beta)
- SRRM3 (serine/arginine repetitive matrix 3)
- ST8SIA3 (ST8 alpha-N-acetyl-neuraminide alpha-2,8-sialyltransferase 3)
- SULT4A1 (sulfotransferase family 4A member 1)
- SYN1 (synapsin I)
- SYT1 (synaptotagmin 1)
- SYT13 (synaptotagmin 13)
- SYT3 (synaptotagmin 3)
- TMEM151A (transmembrane protein 151A)
- TMEM151B (transmembrane protein 151B)
- TMEM179 (transmembrane protein 179)
- TMEM59L (transmembrane protein 59 like)
- TTBK1 (tau tubulin kinase 1)
- TTC9B (tetratricopeptide repeat domain 9B)
- TUBB4A (tubulin beta 4A class IVa)
- UNC13A (unc-13 homolog A)
- UNC5A (unc-5 netrin receptor A)
- VSTM2B (V-set and transmembrane domain containing 2B)
- VWA5B2 (von Willebrand factor A domain containing 5B2)
- ZCCHC12 (zinc finger CCHC-type containing 12)
- ZDHHC22 (zDHHC palmitoyltransferase 22)

Gene set: Spinocerebellar ataxia type 14 ORPHA:98763
